Organism: Homo sapiens
Source: ChEA3 tissue library, lymphatic
Content: genes co-expressed with the factor in samples of this tissue

Co-expressed genes (300):
ZNF493, ZNF397, ZNF37BP, TMEM182, ZNF621, LRRC37A2, TCEANC2, CNTRL, RPAP2, CYB5R5, ATRX, WDPCP, ATP9B, VPS13B, RP11-124L9.2, TUT4, YES1P1, PARP15, ZNF737, ZNF780B, FRK, MIPOL1, SCAF11, EFHC1, BLOC1S6,
KCNV1, SMAD2, BOD1L1, ZNF107, NOPCHAP1, BPTF, PHIP, ARID1B, MAB21L3, SON, RESF1, PNISR, MPV17L, LRRC37A4P, ZNF585A, HTN3, TBC1D8B, ESCO1, SNX29P1, SPG11, PDE7A, TEX35, NBPF9, ZNF594, SMG1,
AFF3, INTU, ARID1A, KRABD5, TBCK, ASTN2, ORC4, ESR2, DMTF1, MBD5, MS4A14, NRDE2, NKTR, STRBP, CARF, STK33, ZNF678, ZNF827, CYSLTR1, FTO, SECISBP2, NPIPB4, HECTD4, DMXL1, ZNF814,
XRCC2, CTC-281F24.3, ARL17B, ZNF33A, AC097721.1, FAM241A, ZNF439, RP11-1264N5.1, ZNF793, SHISA9, AKAP9, ZNF708, TTC34, RHBDD1, ZNF226, KDM4C, STX7, CHD7, ZFP62, RFX3, ATF7IP, GS1-124K5.2, ZNF670-ZNF695, ZNF418, USP34,
DNAJC10, N4BP2L2, BTBD6P1, RALGPS2, BRD10, TRIM38, S100PBP, KPNA5, SLC2A11, CENPC, SP100, PPIP5K2, CCDC125, DOP1A, GADL1, ZNF253, ZNF875, ZNF37A, SZT2, GOLGA2P5, ZNF860, ZNF519, RUFY3, ZNF506, ZDHHC15,
RP11-454P7.1, ZNF233, KMT2C, FSIP2, MED28, LTO1, CCDC90B, CEPT1, ERVW-1, C4orf36, ZNF236, ZNF527, MARCHF1, TMEM45A, SPDYE16, SHPRH, SMG1P3, SP140L, OR56B1, MAPKAPK5, FAM228B, LINC02898, ZKSCAN1, CTB-133G6.1, ADAMTSL3,
ZSCAN29, ASH1L, SF3B1, ARF4P4, SP140, HPS4, EHMT1, MORC4, WDR33, CTD-2245F17.3, AMN1, TBC1D32, POU5F2, ZNF780A, ADNP, ZNF836, MYCBP2, MYLK3, KIAA1328, ATP2B1, MDM4, TIGD1, RAB3IP, ZC3H11D, MTMR4,
ZNF135, EPPIN, NCOA3, GRK3, LRCH3, ALMS1, VPS13C, MON2, ANKRD12, ZNF26, DEPDC5, PPM1K, ZNF791, ZNF84, SREK1, ZNF141, NSD1, TSPYL6, ZNF852, PGBD2, ANKRD44, AC026348.1, ZNF587P1, MTRFR, ZNF320,
ACOT11, ZNF43, TSC1, TRPM7, DDX6, DNMT3A, ZNF660, SRD5A1, FAM13B, TRAF5, MS4A1, UPF2, DCLRE1C, ZNF441, PTCD2, ZNF585B, ZNF480, DOCK8, TLR6, ATXN3, DDHD1, ZBTB20, ZBTB37, KLF8, RP11-567O18.1,
ZNF117, ZNF782, ZNF100, NEMF, ZNF776, SMC6, L2HGDH, RUNDC1, FAM177B, ZNF766, AC109486.1, ORAI2, PAX5, ZNF382, ZNF7, JMJD1C, PHC3, BICD1, ZNF66, PGM5P2, GABPB2, IKZF3, ZNF471, ZNF546, CHD9,
SFT2D2, TRANK1, RALGPS1, PRKCB, TRRAP, DOCK11, ZNF626, FNDC9, ZNF789, CDK13, PTP4A1P3, RIC3, GRAPL, RHOXF2, KANSL1, NPIPB9, ALPK1, KDM5A, ZNF333, CCNT2, SLC35E3, ZNF528, METTL8, ZNF587, SLC68A2P,
TTC21A, AC008072.1, CFLAR, ZNF12, NCOR1, CTD-2179L22.1, AGO3, PIK3C3, C5orf63, ICOSLG, SAMD9L, ABHD18, ZDHHC21, GVINP1, MSI2, TRIM22, UBXN7, DOP1B, SPDYE10, HNRNPH1, GON4L, PTPN2P1, ATM, ALG11, SIPA1L3

Transcription factor: ZSCAN30 (zinc finger and SCAN domain containing 30)
